# scutum

Organism: Drosophila melanogaster
Source: FlyBase phenotype annotations (phenotypic class, or the anatomical structure affected)

The part of the mesothoracic tergum between the intrascutal suture (FBbt:00004602) and the scutoscutellar suture (FBbt:00004602).

Genes whose perturbation gives this phenotype (46):
- ds (dachsous): ds<38k> (ectopic) PMID:15175250
- Su(z)2 (Suppressor of zeste 2): Su(z)2<hs.PS> PMID:8313990
- RpS21 (Ribosomal protein S21): RpS21<R12> PMID:10022917; RpS21<k16814> PMID:10022917
- Pka-C1 (Protein kinase, cAMP-dependent, catalytic subunit 1): Pka-C1<E95> (somatic clone) PMID:10049571; Pka-C1<k11302> PMID:7854456; Pka-C1<H2> PMID:7867063
- y (yellow): y<2ns> PMID:10207068; y<2ns> PMID:12111335
- ctp (cut up): ctp<1> PMID:8898210; ctp<e55> PMID:8898210; ctp<e73> PMID:8898210
- vg (vestigial): vg<83b27-R> PMID:9729772; vg<WR2> PMID:9729772; vg<W> PMID:1975790
- mirr (mirror): mirr<e48> (somatic clone) PMID:10398687
- Antp (Antennapedia): Antp<Ns-rvC2> PMID:7851768; Antp<Ns-rvC6> PMID:7851768; Antp<Ns-rvC11> PMID:7851768; 5 more
- ac (achaete): ac<Hw-49c> PMID:2044964; ac<Hw-49c> PMID:14158609
- sv (shaven): sv<de> PMID:10207150; sv<6> PMID:10207150; sv<n> PMID:10207150; 2 more
- H (Hairless): H<P41> PMID:9347918
- pk (prickle): pk<pk-sple-12> PMID:10485852; pk<pk-sple-48> PMID:10485852; pk<pk-sple-18> PMID:10485852; 40 more
- with (with trident): with<1>
- ct (cut): ct<K>
- Stigmata (Stigmata): Stigmata<1>
- stg (string): stg<hs.PE2> PMID:27747418
- Delta (delta): Delta<RevF10> (somatic clone) PMID:9553038; Delta<9P> (cell non-autonomous, somatic clone) PMID:2004417
- mib1 (mind bomb 1): mib1<L53> (germ-line clone, female) PMID:15930117; mib1<EY09780> (somatic clone) PMID:15930117
- N (Notch): N<icd.hs> PMID:9244301; N<S-317> PMID:9244301; N<l1N-ts1> (conditional ts) PMID:10207134
- PolG1 (DNA polymerase gamma subunit 1): PolG1<unspecified> PMID:10471707
- gcm (glial cells missing): gcm<Pyx> (supernumerary) PMID:11901125
- exd (extradenticle): exd<1> (ectopic) PMID:7635057
- Tom (Twin of m4): Tom<105> PMID:10662650
- C62 (C62): C62<C62> PMID:1627479
- Psc (Posterior sex combs): Psc<hs.PS> PMID:8313990
- mor (moira): mor<2> (ectopic, somatic clone) PMID:9256357; mor<4> (ectopic, somatic clone) PMID:9256357
- wg (wingless): wg<1> PMID:8692268; wg<unspecified>
- Gas41 (Gas41): Gas41<f05565> PMID:25323651
- Dr (Drop): Dr<Δ68> (somatic clone) PMID:16093324
- klar (klarsicht): klar<marb-BX21> PMID:7956836; klar<marb-BX9> PMID:7956836; klar<marb-BX7> PMID:7956836; 3 more
- tup (tailup): tup<isl-1> (somatic clone) PMID:17409113
- pros (prospero): pros<hs.PM> PMID:10207132; pros<17> PMID:10207134; pros<hs.PM> PMID:10207134; 1 more
- Scr (Sex combs reduced): Scr<C1> (ectopic, somatic clone) PMID:6961417
- dpp (decapentaplegic): dpp<αTub84B.PG> PMID:10049571; dpp<αTub84B.PG> PMID:9102309; dpp<d2> PMID:6804094
- kuz (kuzbanian): kuz<1> (somatic clone) PMID:8703057; kuz<DN.hs> PMID:9244301; kuz<DN.DMR> PMID:9244301; 2 more
- Src42A (Src oncogene at 42A): Src42A<Jp45> PMID:10634792
- Dsp1 (Dorsal switch protein 1): Dsp1<1> (ectopic) PMID:11139505
- Rab6 (Rab6): Rab6<BN7> PMID:10459009; Rab6<eAM4> PMID:10459009; Rab6<BU1> PMID:10459009; 2 more
- hh (hedgehog): hh<αTub84B.PB> PMID:9102309
- CtBP (C-terminal Binding Protein): CtBP<03463> (maternal effect) PMID:9524128
- vn (vein): vn<γ6> PMID:8806825
- Ype (Yippee): Ype<s-1> PMID:35266526
- su(f) (suppressor of forked): su(f)<12>
- sca (scabrous): sca<BP2> PMID:2125959
- tkv (thickveins): tkv<D17> PMID:9521913

Further genes annotated to more specific terms (58):
Chi, gro, boca, MED19, pyd, frc, feo, ed, stan, pad, wdn, sm, dally, tou, Uba1, put, noc, sc, brc, Dif, Dronc, upt, Arp3, TBPH, Fas2,
M(2)58F, ush, Hrb27C, gbb, Hsp83, fout, dft, Iswi, wl, Rel, Brd, amos, M(3)99E, M(3)96CF, ap, mir-bft, Spc25, grunt, S, Cma, MED1, emc, Arpc1, Dscam1, Two-b,
Pri, grdf, Zw10, pnr, usdy, sna, osa, Bx

Identifier: FBbt:00004583
Parent terms: is a sclerite; part of mesonotum
Child terms with annotated genes: supraalar bristle (10); dorsocentral bristle (54); postalar bristle (24); acrostichal bristle (4)
